GO term: charged-tRNA amino acid modification
Species: Candida albicans SC5314
Database: Gene Ontology annotations
Description: The covalent alteration of an amino acid charged on a tRNA before it is incorporated into a protein, as in N-formylmethionine, selenocysteine or pyrrolysine.
Identifier: GO:0019988
Synonyms: charged tRNA amino acid modification; charged tRNA modification; pre-translational amino acid modification; pre-translational protein modification; pretranslation protein modification; pretranslational amino acid modification
Parent terms: is a tRNA modification
Child terms with annotated genes: conversion of methionyl-tRNA to N-formyl-methionyl-tRNA (1)
Aspect: biological process
Evidence codes: IBA biological aspect of ancestor

Genes annotated directly (1):
- RIT1 (tRNA A64-2'-O-ribosylphosphate transferase): involved in, IBA

Further genes annotated to more specific terms (1):
- FMT1 (methionyl-tRNA formyltransferase)
